# Abnormal Iron Level MP:0001770

Organism: Mus musculus
Source: Enrichr library MGI Mammalian Phenotype Level 4 2024
Set type: genes associated with a phenotype
Resource: http://www.informatics.jax.org/

Genes (17):
Abcb10, Alas2, Cp, Fbxl5, Gata1, Hamp, Hfe, Hjv, Hmox2, Il10, Ireb2, Nfe2l2, Prkag1, Tet1, Tfrc, Tmprss6, Trp53
